# developmental and epileptic encephalopathy 122

Organism: Rattus norvegicus
Source: Alliance of Genome Resources disease annotations
Evidence codes: IEA electronic annotation

A developmental and epileptic encephalopathy that is characterized by infantile hypotonia, severe neurodevelopmental delay, intractable seizures, and distinct dysmorphic features and that has material basis in homozygous mutation in the MDGA2 gene on chromosome 14q21.

Associated genes (1):
- Mdga2 (MAM domain containing glycosylphosphatidylinositol anchor 2): implicated via orthology, IEA based on MDGA2 (Hsa)

Identifier: DOID:0051091
Synonyms: DEE122
Parent terms: is a autosomal recessive disease; is a developmental and epileptic encephalopathy
